Organism: Caenorhabditis elegans
Source: WormEnrichr library GO Biological Process AutoRIF Predicted zscore
Set type: genes predicted for the term from their co-expression with genes already linked to it

Genes (200):
pqn-18, unc-7, unc-16, marc-5, F27C1.11, nca-2, ckr-2, ncx-4, dmsr-8, trp-1, kin-29, scd-2, nhr-6, mgl-3, M117.1, ptl-1, unc-79, jip-1, tbc-16, tank-1, K05F1.6, unc-14, F54E4.3, ckk-1, rpm-1,
C46H11.10, tbc-8, F21D12.3, dyc-1, snt-4, T12A7.2, klp-4, cest-19, dop-2, gar-1, cab-1, nhr-97, sad-1, gbb-1, gpcp-1, frm-3, egl-2, wdfy-3, F26F12.3, tpa-1, hecw-1, frm-1, glo-4, clip-1, rab-3,
inx-1, unc-18, aex-3, unc-104, ist-1, lin-14, dkf-2, jph-1, tsp-6, pde-4, camt-1, ida-1, nep-26, F14B6.2, pdfr-1, R06C1.6, Y97E10AR.1, dgk-5, mgl-2, rbf-1, lgc-39, Y47A7.2, syd-1, unc-73, W05H12.1,
ZC581.9, sma-9, T13H5.1, tax-6, unc-13, tom-1, sulp-1, egl-8, dyn-1, pkc-1, Y54G2A.26, unc-49, hif-1, ptp-3, tag-180, pef-1, pll-1, nhr-1, sol-1, trk-1, pitp-1, nhr-40, F28E10.1, F54G2.1, F32B5.7,
DH11.5, unc-9, T28D6.4, nhr-157, max-1, unc-68, F28C1.3, cyp-35B2, dlk-1, ben-1, amt-3, Y105C5A.15, trp-2, avr-14, frm-8, cdc-50.B, mfsd-6, unc-80, slo-1, rpi-2, mef-2, gar-2, abts-3, rga-6, M02E1.1,
nrx-1, gid-2, twk-2, unc-36, unc-43, gpa-3, unc-10, tmc-1, let-23, unc-26, nrsn-1, gnrr-4, eat-4, Y92H12A.2, nfki-1, nhr-274, pde-3, ccb-1, aat-5, cla-1, lin-59, xbx-5, Y43F8C.3, nhr-88, dgk-3,
pde-1, unc-77, ilcr-1, cyp-35A4, unc-1, acy-1, pac-1, unc-64, crim-1, vhp-1, jnk-1, nhr-19, dop-5, abt-2, egl-10, rgs-6, lev-10, bug-1, cah-6, mpz-1, myo-6, plc-1, unc-31, dgk-1, qui-1,
zfh-2, cpna-5, snt-1, atln-2, rimb-1, crh-1, daf-5, glr-5, unc-103, nep-11, K02A6.3, sipa-1, trpa-2, F20A1.4, olrn-1, cca-1, che-3, fmil-1, F10E7.9, shl-1, unc-41, H10E21.5, spv-1, dmsr-1, T28D6.5

Gene list: organophosphate biosynthetic process (GO:0090407)
